Gene list: RECOMBINANT INTERLEUKIN-1
Species: Homo sapiens
Database: Harmonizome dataset DGIdb Drug Targets 2026
Link: https://dgidb.org/results?searchType=drug&searchTerms=RECOMBINANT INTERLEUKIN-1
Set type: drug
Association: protein-drug associations by data aggregation and curation
Measurement: association by data aggregation

Genes (18):
MAZ, ITGAX, CCL8, IL1R1, IL1R2, NR4A1, LIF, HGF, PTGER1, IRAK4, DDIT3, TGM2, BIRC5, BAX, MYC, CSF2, CXCL8, CYP1A2
